Organism: Escherichia coli K-12
Source: Gene Ontology annotations
Aspect: biological process
Evidence codes: IBA biological aspect of ancestor; IEA electronic annotation; IMP mutant phenotype

Genes annotated directly (1):
- metG (methionine--tRNA ligase): acts upstream of or within, IMP PMID:4576394 | involved in, IEA; IBA

GO term: methionyl-tRNA aminoacylation
The process of coupling methionine to methionyl-tRNA, catalyzed by methionyl-tRNA synthetase. The methionyl-tRNA synthetase is a class-I synthetase. The activated amino acid is transferred to the 2'-OH group of a methionine-accetping tRNA. The 2'-O-aminoacyl-tRNA will ultimately migrate to the 3' position via transesterification.
Identifier: GO:0006431
Parent terms: is a tRNA aminoacylation for protein translation
